Relations of Homo sapiens CNKSR2 in curated interaction databases, through Pathway Commons

CNKSR2 interacts with ARHGAP39 (IntAct/BioGRID) [PMID 32203420]; ARL14 (BioGRID) [PMID 35844135]; CDK2 (IntAct) [PMID 17353931]; COPS6 (IntAct) [PMID 21145461]; DLG1 (HPRD) [PMID 16637659]; DLG2 (HPRD) [PMID 16637659]; DLG3 (HPRD) [PMID 16637659]; DLG4 (HPRD) [PMID 10207009]; DLGAP2 (HPRD) [PMID 12390249]; EGFR (IntAct/BioGRID) [PMID 27956147]; ENSA (IntAct) [PMID 17353931]; LRRC7 (IntAct/BioGRID/HPRD) [PMID 12390249]; MOB3B (IntAct/BioGRID) [PMID 17353931]; PATJ (HPRD) [PMID 16637659]; RAF1 (BioGRID) [PMID 14597674]; RALA (BioGRID/HPRD) [PMID 14597674]; RGS3 (HPRD) [PMID 16637659]; RLF (BioGRID) [PMID 14597674]; SHANK3 (HPRD) [PMID 16637659]; SMURF2 (BioGRID) [PMID 29534682]; SNTA1 (HPRD) [PMID 16637659]; TJP1 (HPRD) [PMID 16637659]; TNFAIP3 (BioGRID) [PMID 19615732]; TNIK (IntAct/BioGRID) [PMID 17043677, 31413325]; TNIP3 (IntAct) [PMID 19615732].
CNKSR2 interacts with VIM (IntAct/BioGRID) [PMID 30021884]; YAP1 (IntAct/BioGRID) [PMID 35044719].